GO term: trophoblast cell migration
Species: Bos taurus
Database: Gene Ontology annotations
Description: Trophoblast cell migration that is accomplished by extension and retraction of a pseudopodium. Trophoblast cells line the outside of the blastocyst.
Identifier: GO:0061450
Parent terms: is a ameboidal-type cell migration; part of embryo implantation
Aspect: biological process
Evidence codes: IEA electronic annotation

Genes annotated directly (3):
- MMP2 (matrix metallopeptidase 2): involved in, IEA
- SMAD2 (SMAD family member 2): involved in, IEA
- SMAD3 (SMAD family member 3): involved in, IEA
